# mmu-miR-299a-5p

Organism: Mus musculus
Source: RegNetwork

Targets (2):
- Stx16 (syntaxin 16)
- Erc2 (ELKS/RAB6-interacting/CAST family member 2)
